Organism: Homo sapiens
Source: Harmonizome dataset GO Biological Process Annotations 2025
Set type: biological process
Association: gene-biological process associations from curated gene annotations
Measurement: association by literature curation

Genes (21):
- CCL20 (C-C motif chemokine ligand 20)
- CCL26 (C-C motif chemokine ligand 26)
- CCL3 (C-C motif chemokine ligand 3)
- CCR6 (C-C motif chemokine receptor 6)
- CD99 (CD99 molecule (Xg blood group))
- CLSTN1 (calsyntenin 1)
- CXCL10 (C-X-C motif chemokine ligand 10)
- CXCL11 (C-X-C motif chemokine ligand 11)
- CXCL12 (C-X-C motif chemokine ligand 12)
- CXCL16 (C-X-C motif chemokine ligand 16)
- DEFA1 (defensin alpha 1)
- DEFA4 (defensin alpha 4)
- GNAI1 (G protein subunit alpha i1)
- GPR183 (G protein-coupled receptor 183)
- MSN (moesin)
- MYO1G (myosin IG)
- PIK3CG (phosphatidylinositol-4,5-bisphosphate 3-kinase catalytic subunit gamma)
- S1PR1 (sphingosine-1-phosphate receptor 1)
- SLC12A2 (solute carrier family 12 member 2)
- XG (Xg glycoprotein (Xg blood group))
- ZAP70 (zeta chain of T cell receptor associated protein kinase 70)

Gene set: T cell migration
The movement of a T cell within or between different tissues and organs of the body. (Gene Ontology, GO_0072678)
Link: http://amigo.geneontology.org/amigo/term/GO:0072678
